GO term: acid-amino acid ligase activity
Species: Pseudomonas aeruginosa PAO1
Database: Gene Ontology annotations
Description: Catalysis of the ligation of an acid to an amino acid via a carbon-nitrogen bond, with the concomitant hydrolysis of the diphosphate bond in ATP or a similar triphosphate.
Identifier: GO:0016881
Synonyms: peptide synthase activity
Parent terms: is a ligase activity, forming carbon-nitrogen bonds
Child terms with annotated genes: tetrahydrofolylpolyglutamate synthase activity (1); glutamate-cysteine ligase activity (2); glutathione synthase activity (1); pantoate-beta-alanine ligase activity (1); phosphopantothenate--cysteine ligase activity (1); phosphoribosylaminoimidazolesuccinocarboxamide synthase activity (3); D-alanine-D-alanine ligase activity (2); UDP-N-acetylmuramate-L-alanine ligase activity (1); UDP-N-acetylmuramoylalanine-D-glutamate ligase activity (1); UDP-N-acetylmuramoylalanyl-D-glutamate-2,6-diaminopimelate ligase activity (2); UDP-N-acetylmuramoylalanyl-D-glutamyl-2,6-diaminopimelate-D-alanyl-D-alanine ligase activity (1); dihydrofolate synthase activity (1); UDP-N-acetylmuramoyl-tripeptide-D-alanyl-D-alanine ligase activity (1); 2,3-dihydroxybenzoate-serine ligase activity (3); protein-glutamic acid ligase activity (2); UDP-N-acetylmuramate-L-alanyl-gamma-D-glutamyl-meso-2,6-diaminoheptanedioate ligase activity (1)
Aspect: molecular function
Evidence codes: IEA electronic annotation

Genes annotated directly: enables, IEA (7):
- murE (UDP-N-acetylmuramoylalanyl-D-glutamate--2,6-diaminopimelate ligase)
- murF (UDP-N-acetylmuramoyl-tripeptide--D-alanyl-D-alanine ligase)
- murD (UDP-N-acetylmuramoyl-L-alanyl-D-glutamate synthetase)
- folC (folylpolyglutamate synthetase)
- rimK (ribosomal protein S6 modification protein)
- mpl (UDP-N-acetylmuramate:L-alanyl-gamma-D-glutamyl-meso-diaminopimelate ligase)
- murC (UDP-N-acetylmuramate--L-alanine ligase)

Further genes annotated to more specific terms (15):
panC, purC, ddlA, gshA, PA2181, ambB, PA1944, pvdJ, gshB, PA1345, PA3460, PA1221, PA1766, ddlB, coaC
